PFOCR Pathways 2023
Organism: Homo sapiens
Source: Enrichr
Each entry lists genes read from a pathway figure of a published paper.

PMC6914882 F10: CASP9, STAT3, BCL2, BAX, CASP3, JAK2
PMC7129598 F1: ADAM17, FAS, IL6R, TNF, GC
PMC5041313 F2: SRC, GSK3B, STAT3, PAX6, RAP1GAP
PMC7838386 F3: SMAD2, RHEB, LECT2, PTEN, TSC2, TSC1, TIAM1
PMC7263055 F2: SPINK5, IL33, CCL11, LRP1, TSLP, IL25, ITPA
PMC7332542 F2: ADH4, ADH5, MDH2, MDH1, ACO1
PMC7504460 F1: HNF4A, IGF1, ADIPOR1, IGF1R, SHBG
PMC4565031 F2: EGF, MAP3K1, TRAF2, MAP3K7, EGFR, RAF1
PMC6904332 F3: ELF2, TG, XBP1, SESN2, TRAF2, ATF6, EIF2A, ATF4
PMC5275772 F4: CYP27A1, TG, FAS, CAV1, LDLR
PMC7256186 F1: ENO1B, MYC, MITF, PGK1, ENO1, HK2
PMC7693401 F3: ATF2, MYD88, SNAP23, TRAF6, IRAK1, MAK, IRAK4, TLR4
PMC6498879 F6: MYD88, TRAF6, IRAK1, IRAK4, PTMS
PMC7767754 F6: SSB, PARG, ATM, CDC25A, ATR
PMC7463463 F1: PAK1, AFMID, ID2, RAC1, AHR, SAT1, CDC42
PMC6430496 F2: MMP14, MMP16, AGO2, NKD2, EZH2, KLF2
PMC3283716 F1: BAD, BCL2, PTEN, KRAS, MTOR, BID
PMC3141988 F6: LATS2, LATS1, CDH1, MST1, LAT
PMC7281461 F2: TGFB1, CXCL12, FAP, ANXA6, DKK3
PMC7892432 F2: GSDMD, NLRP3, HMGB1, CGAS, TLR4
PMC7356051 F1: ATE1, UBR5, UBR4, UBR2, UBR1, NTAN1
PMC3164457 F5: RAD51, CDC45, SETDB1, CDK2, ATM, CDC25A, CHD4
PMC7841880 F1: PLP2, PI3, PTEN, RICTOR, PDK1, MTOR, FOXO3, EIF2A
PMC7868042 F2: PINK1, NBR1, BNIP3L, FUNDC1, UBD, BNIP3
PMC7191850 F7: MAF, GCLC, RPE, MITF, GCLM
PMC7432774 F1: XBP1, ATF6, HIF1A, MTOR, ATF4
PMC6815235 F1: CCR2, CCL12, ADORA2B, STAT3, CAMK2A, TRPV1, CCL2
PMC7279580 F6: IMPACT, EGF, PGAM1, TIMP1, IGF1
PMC7195637 F1: TFEB, TSC2, TSC1, DEPTOR, MTOR, ATG13
PMC7462725 F2: TSC2, TSC1, BRAF, MTOR, CFTR
PMC7355786 F3: RHEB, PLP2, PTEN, TSC2, TSC1, PDK1
PMC7985098 F1: MYD88, CCS, IL37, LOX, NLRP3
PMC7921060 F6: BMP2, TAFAZZIN, SNAI2, AREG, DLL4, BMP6
PMC2700035 F6: PROC, APC, SMAD4, FST, CHAD, CD47, SMAD7
PMC7698885 F6: PKM, PFKL, FOXF1, GLI2, AREG, PNPLA3
PMC7183688 F1: TNFAIP3, TAB2, RIPK1, TAB1, UBE2L3
PMC7193471 F8: IL6, STAT3, BCL2, IL6R, MCL1, JAK2
PMC7754343 F1: NAMPT, TDO2, QPRT, KYNU, ID2, ACMSD, KMO
PMC7840718 F1: PAK1, PLP2, PTEN, RAC1, MTOR, EGFR, CDC42
PMC7971890 F8: MAVS, TBK1, IRF3, TRAF3, RNF5, JMJD6
